Organism: Homo sapiens
Source: Probes & Drugs

Targets (7):
- ADRA1D (adrenoceptor alpha 1D): biochemical pActivity 6.4; cellular pActivity 6.46
- ADRA2B (adrenoceptor alpha 2B): biochemical pActivity 6.39; cellular pActivity 6.56
- HTR1D (5-hydroxytryptamine receptor 1D): biochemical pActivity 6.22
- ADRA2A (adrenoceptor alpha 2A): biochemical pActivity 6.52; cellular pActivity 6.83
- ADRA1B (adrenoceptor alpha 1B): biochemical pActivity 6.46; cellular pActivity 6.39
- ADRA1A (adrenoceptor alpha 1A): biochemical pActivity 8.73; cellular pActivity 8.89
- ADRA2C (adrenoceptor alpha 2C): biochemical pActivity 6.52; cellular pActivity 6.78

Compound: SNAP-5150
